Relations of Homo sapiens NUDT4 in curated interaction databases, through Pathway Commons

NUDT4 interacts with ANKLE2 (BioGRID) [PMID 33961781]; BIRC3 (BioGRID) [PMID 30948266]; DISC1 (IntAct/BioGRID) [PMID 29961565]; HDAC4 (BioGRID) [PMID 27684187]; HSPA1A (BioGRID) [PMID 32687490]; HSPA1B (BioGRID) [PMID 32687490]; HSPA7 (BioGRID) [PMID 32687490]; HSPB1 (IntAct) [PMID 32814053]; HTT (IntAct) [PMID 32814053]; KEAP1 (IntAct/BioGRID) [PMID 25416956]; NR2C2 (BioGRID) [PMID 30463901]; NUDT10 (BioGRID) [PMID 33961781]; PCNA (IntAct) [PMID 26030842]; SWSAP1 (IntAct) [PMID 31665741]; TGOLN2 (BioGRID) [PMID 35696571]; TRIM67 (BioGRID) [PMID 36215168]; WFS1 (IntAct) [PMID 32814053]; ZRANB1 (BioGRID) [PMID 35944360].